Gene list: ACTR3
Species: Homo sapiens
Database: Harmonizome dataset Pathway Commons Protein-Protein Interactions
Description: ARP3 actin-related protein 3 homolog (yeast). The specific function of this gene has not yet been determined; however, the protein it encodes is known to be a major constituent of the ARP2/3 complex. This complex is located at the cell surface and is essential to cell shape and motility through lamellipodial actin assembly and protrusion. Three transcript variants encoding two different isoforms have been found for this gene. [provided by RefSeq, Mar 2013] (NCBI Entrez Gene Database, 10096)
Link: http://www.ncbi.nlm.nih.gov/gene/10096
Set type: interacting protein
Association: protein-protein associations from low-throughput or high-throughput protein-protein interaction data
Measurement: association by data aggregation

Genes (1182):
AAR2, AARS1, ABCE1, ABCF1, ABI1, ABI2, ABLIM1, ABLIM3, ACACA, ACAD11, ACAT1, ACLY, ACO2, ACOT13, ACP1, ACSM3, ACTB, ACTBL2, ACTC1, ACTG1, ACTG2, ACTN1, ACTN3, ACTN4, ACTR2,
ADAMTSL4, AFDN, AGFG1, AHNAK, AIFM1, AIMP2, AK2, AKAP8, AKAP9, AKR1C1, AKR7A2, ALDH18A1, ALDH1B1, ALDOA, ALKBH7, ALYREF, ANAPC1, ANAPC2, ANAPC4, ANAPC5, ANAPC7, ANKFY1, ANKHD1, ANKRD17, ANP32B,
ANXA1, ANXA2, ANXA4, ANXA6, ANXA8, ANXA8L1, AP2A1, AP2A2, AP2B1, AP2M1, AP2S1, APOBEC3C, APOE, APRT, ARF4, ARF5, ARF6, ARHGEF1, ARL2, ARPC1A, ARPC1B, ARPC2, ARPC3, ARPC4, ARPC5,
ARPC5L, ARSB, ASB2, ASNS, ATAD3A, ATG2A, ATP5F1A, ATP5F1B, ATP5F1C, ATP5ME, ATP5PO, ATP6V1B2, ATP9A, ATXN2L, BAG2, BAG6, BCLAF1, BICD1, BLVRB, BMP2K, BOLA2, BRD8, BRI3BP, BRK1, BROX,
BSG, BUB3, BYSL, BZW2, C1QBP, CA2, CACYBP, CAD, CALU, CAMK2D, CAND1, CAP1, CAPN1, CAPNS1, CAPRIN1, CAPZA1, CAPZA2, CAPZB, CBL, CBLB, CBR1, CBX3, CCAR1, CCDC106, CCM2L,
CCNA2, CCNB1, CCNB2, CCNO, CCP110, CCT2, CCT3, CCT4, CCT5, CCT6A, CCT7, CCT8, CD2AP, CD44, CD59, CDC16, CDC23, CDC25C, CDC27, CDC42, CDC5L, CDH1, CDK1, CDK17, CDK5,
CDKN1B, CDKN1C, CELF2, CEP97, CFL1, CFL2, CGN, CHCHD3, CHD4, CHM, CHMP2A, CHMP4B, CIRBP, CKAP5, CKS1B, CKS2, CLASP2, CLCF1, CLIC1, CLIC2, CLIC5, CLNS1A, CLTA, CLTB, CLTC,
CNBP, CNN1, CNN2, CNOT1, COASY, COMT, COPB1, COPB2, COPE, COPG2, CORO1B, CORO1C, CPNE1, CPS1, CPSF6, CPSF7, CPT1A, CRKL, CSE1L, CSNK1A1, CSNK2A1, CSNK2B, CTNNB1, CTSD, CTSH,
CTTN, CWC15, CWC27, CYCS, CYFIP2, DAB2, DAPK3, DARS1, DAZAP1, DBN1, DDOST, DDX1, DDX17, DDX18, DDX21, DDX27, DDX39A, DDX39B, DDX3X, DDX41, DDX42, DDX47, DDX5, DDX50, DDX54,
DDX6, DECR1, DEK, DHX15, DHX16, DHX30, DHX9, DIAPH1, DIMT1, DKC1, DLD, DLGAP4, DLST, DNAAF5, DNAH2, DNAJA2, DNAJB1, DNAJB11, DNAJC7, DNM2, DNMT1, DNTTIP1, DRG1, DST, DUT,
DYNC1H1, DYNLL1, E2F1, EBNA1BP2, ECPAS, EDC4, EEF1A1, EEF1A2, EEF1B2, EEF1D, EEF1E1, EEF1G, EEF2, EFTUD2, EGFR, EHD2, EIF1B, EIF2S1, EIF2S3, EIF3A, EIF3B, EIF3C, EIF3D, EIF3E, EIF3F,
EIF3I, EIF3K, EIF3L, EIF4A1, EIF4A3, EIF4E, EIF4G1, EIF4G2, EIF4G3, EIF4H, EIF5, EIF5B, ELAVL1, EMD, EMG1, ENO1, EP400, EPB41, EPB41L5, EPN1, EPPK1, EPRS1, EPS15, EPS15L1, ERBB2,
ERLIN1, ERLIN2, ESD, ESPL1, ESR1, ESR2, ESYT1, ESYT2, ETF1, EWSR1, EZR, FAM120A, FARSB, FASN, FAU, FBL, FDFT1, FEN1, FERMT3, FIP1L1, FKBP10, FKBP4, FLG, FLII, FLNA,
FLNB, FLNC, FLOT1, FLOT2, FMR1, FN1, FOLR1, FSCN1, FTSJ3, FUBP1, FUBP3, FUS, G3BP1, G3BP2, G6PD, GAB1, GALE, GALK1, GANAB, GAPDH, GAR1, GART, GCN1, GDI2, GFAP,
GIGYF1, GLRX3, GLUD1, GLYR1, GMFB, GMPS, GNAI2, GNAI3, GNB1, GNB1L, GNB2, GNB3, GNB4, GNL2, GNL3, GOLGA2, GOLGA3, GOLGA4, GOLGA7, GP1BB, GRB2, GRWD1, GSN, GSPT1, GSTK1,
GSTM1, GSTM3, GSTO1, GSTP1, GTF2B, GTF3C1, GTF3C4, GTF3C5, GTPBP4, H1-10, H1-2, H1-4, H1-5, H2AC1, H2AC19, H2AZ2, H2BC11, H2BC12L, H2BC13, H2BC9, H3-4, H3C2, H4C6, HACD3, HADHA,
HADHB, HBA2, HBE1, HBG1, HBG2, HBZ, HCFC1, HCFC2, HCLS1, HDAC1, HDAC2, HEATR1, HEATR4, HIP1, HIP1R, HK2, HMGA1, HMGB1, HMGB2, HNF4A, HNRNPA0, HNRNPA1, HNRNPA1L2, HNRNPA2B1, HNRNPA3,
HNRNPAB, HNRNPC, HNRNPD, HNRNPDL, HNRNPF, HNRNPH1, HNRNPH2, HNRNPH3, HNRNPK, HNRNPL, HNRNPM, HNRNPR, HNRNPU, HNRNPUL1, HP1BP3, HR, HSD17B10, HSP90AA1, HSP90AB1, HSPA1B, HSPA1L, HSPA5, HSPA6, HSPA8, HSPA9,
HSPB1, HSPD1, HSPE1, HSPG2, HTATSF1, HTRA1, IARS1, IDE, IDI1, IGF2BP1, IGF2BP2, IGF2BP3, IGF2R, IGHG1, ILF2, ILF3, ILK, IMMT, IMPDH2, INPP5D, INPP5J, INPP5K, INPPL1, INTS1, IPO4,
IPO5, IPO7, IQGAP1, IST1, ITGA4, ITGA5, ITGAV, ITGB1, ITPR3, ITSN2, JUND, JUP, KANK2, KARS1, KATNAL2, KHDRBS1, KHSRP, KIDINS220, KIF24, KIF2C, KIFBP, KPNA2, KPNB1, KRI1, KRT1,
KRT10, KRT16, KRT17, KRT18, KRT19, KRT2, KRT31, KRT5, KRT6A, KRT7, KRT8, LACTB, LAD1, LARP1, LARP4, LARS1, LAS1L, LASP1, LCP1, LDHA, LDHB, LGALS1, LIMA1, LMNA, LMNB1,
LMO7, LONP1, LRBA, LRPPRC, LRRC1, LRRC59, LRRFIP2, LRRK2, LSM12, LSM3, LUC7L2, LUC7L3, LUZP1, LUZP2, LYAR, LYPLA1, MACF1, MACROD1, MACROH2A1, MAD1L1, MAP4, MAPK1, MAPRE1, MARS1, MATR3,
MAX, MBNL1, MCM2, MCM3, MCM5, MCM6, MCM7, MDH2, MDN1, MED1, MED12, MED13, MED14, MED16, MED17, MED23, MED24, MED27, MED4, MEMO1, METTL1, MIDEAS, MIF, MISP, MKI67,
MPP1, MPRIP, MRPL13, MRPL19, MRPL44, MRPL45, MRPS15, MRPS2, MRPS21, MRPS22, MRPS23, MRPS27, MRPS28, MRPS31, MRPS34, MRPS5, MRPS6, MRPS9, MRTO4, MSN, MTA2, MTDH, MTHFD1, MTREX, MYBBP1A,
MYC, MYH10, MYH14, MYH9, MYL12A, MYL12B, MYL4, MYL6, MYLK2, MYO18A, MYO1A, MYO1B, MYO1C, MYO3B, MYO6, NAA15, NAA38, NACA, NAPA, NAPG, NARS1, NAT10, NBPF8, NCBP1, NCK1,
NCK2, NCKAP1, NCKIPSD, NCOA3, NDUFA2, NDUFA5, NDUFA9, NDUFS1, NDUFS3, NDUFV2, NECAP2, NEXN, NHP2, NIF3L1, NONO, NOP2, NOP56, NOP58, NPM1, NQO1, NRIP1, NSUN2, NTPCR, NUCLEOLIN, NUDC,
NUDT21, NUMA1, NUP153, NUP155, NUP188, NUP205, NUP210, NUP214, NUP93, OLA1, PA2G4, PABPC1, PABPC1L, PABPC3, PABPC4, PABPC5, PAFAH1B2, PAFAH1B3, PAICS, PALM2AKAP2, PARP1, PAWR, PBRM1, PCBP1, PCBP2,
PCM1, PCMT1, PCNA, PDAP1, PDCD10, PDCD5, PDCD6, PDCD6IP, PDGFB, PDGFRB, PDHA1, PDHB, PDIA6, PDLIM5, PDLIM7, PELP1, PES1, PFDN2, PFKL, PFKP, PFN1, PGAM5, PGK1, PHB1, PHB2,
PHF5A, PHGDH, PI4KA, PICALM, PIK3C2A, PIK3C2B, PIK3C2G, PIK3CA, PIK3CB, PIK3CD, PIK3CG, PIK3R1, PIK3R2, PIK3R3, PIK3R4, PIK3R5, PIK3R6, PIN1, PIP4K2A, PIP4K2B, PIP5K1A, PIP5K1B, PIP5K1C, PKM, PKMYT1,
PKP3, PLEC, PLS3, PMVK, PNP, POLR1C, POLR2C, POP1, PPA1, PPIA, PPID, PPIH, PPIL1, PPL, PPP1CA, PPP1CB, PPP1CC, PPP1R12A, PPP1R9B, PPP2CA, PPP2R1A, PPP3CA, PPP6R3, PPT1, PRDX1,
PRDX2, PRDX3, PRDX4, PRDX6, PREPL, PRKACB, PRKCB, PRKDC, PRKRA, PRMT1, PRMT5, PROSER2, PRP4K, PRPF19, PRPF3, PRPF31, PRPF4, PRPF8, PRPH, PRPS2, PRRC2C, PSIP1, PSMA1, PSMA2, PSMA3,
PSMA4, PSMA5, PSMA6, PSMA7, PSMB1, PSMB2, PSMB3, PSMB5, PSMB6, PSMC5, PSMC6, PSMD1, PSMD11, PSMD12, PSMD13, PSMD2, PSMD3, PSMD9, PSME3, PSMG1, PSMG2, PTBP1, PTCD3, PTGES3, PTPN11,
PTPN23, PUF60, PUM1, PUS1, PYCR1, QARS, QKI, RAB10, RAB11B, RAB35, RAB5C, RAB7A, RAC1, RAC2, RACGAP1, RACK1, RAD21, RAE1, RAI14, RALY, RAN, RANBP1, RANGAP1, RAP1B, RAP2B,
RARS1, RAVER1, RBBP4, RBBP7, RBM10, RBM12, RBM14, RBM25, RBM28, RBM3, RBM39, RBM4, RBM43, RBM47, RBMX, RBMXL2, RCC1, RCC2, RFC4, RMDN3, RNH1, RPA1, RPA2, RPF2, RPL10,
RPL10A, RPL11, RPL12, RPL13, RPL13A, RPL13AP3, RPL14, RPL15, RPL17, RPL18, RPL18A, RPL19, RPL21, RPL22, RPL23, RPL23A, RPL24, RPL26, RPL27, RPL27A, RPL28, RPL29, RPL3, RPL30, RPL31,
RPL32, RPL35, RPL35A, RPL36, RPL36A, RPL36AL, RPL37A, RPL38, RPL3L, RPL4, RPL5, RPL6, RPL7, RPL7A, RPL8, RPLP0, RPLP2, RPN1, RPN2, RPRD1B, RPS10, RPS11, RPS12, RPS13, RPS14,
RPS15, RPS15A, RPS16, RPS18, RPS19, RPS2, RPS20, RPS21, RPS23, RPS24, RPS25, RPS26, RPS27, RPS27L, RPS28, RPS3, RPS3A, RPS4X, RPS4Y1, RPS5, RPS6, RPS7, RPS8, RPS9, RPSA,
RRBP1, RRP12, RSL1D1, RSU1, RTCB, RTRAF, RUVBL1, RUVBL2, S100A6, S100A7, S100A8, SAFB2, SAR1A, SAR1B, SARS1, SART3, SCAP, SCIN, SCN1A, SCRIB, SCYL2, SDCBP, SDHA, SDHB, SEC22B,
SEC23B, SEC24C, SEC31A, SEC61B, SEPTIN2, SEPTIN7, SEPTIN9, SERBP1, SERPINB5, SERPINH1, SET, SF1, SF3A1, SF3A3, SF3B1, SF3B3, SFPQ, SH3GL1, SH3GLB1, SHC1, SHMT2, SHOC2, SIN3A, SIPA1, SIPA1L2,
SIRT7, SKP1, SKP2, SLC25A1, SLC25A3, SLC25A4, SLC25A5, SLC2A1, SLC3A2, SLC7A6, SLIRP, SMAP2, SMARCA4, SMARCA5, SMARCC2, SMC1A, SMCHD1, SMN2, SMTN, SMU1, SNAP23, SND1, SNRNP200, SNRNP40, SNRNP70,
SNRPA, SNRPA1, SNRPB, SNRPD1, SNRPD2, SNRPD3, SNRPE, SNRPF, SNU13, SNX3, SOS1, SPECC1, SPECC1L, SPRR1B, SPRR2A, SPRR2B, SPRR2E, SPTAN1, SPTBN1, SPTBN2, SRI, SRM, SRP14, SRP9, SRPK1,
SRPK2, SRRM1, SRRM2, SRSF1, SRSF10, SRSF2, SRSF3, SRSF5, SRSF6, SRSF7, SRSF9, SSB, SSBP1, SSR1, SSRP1, ST13, STAT5B, STAU1, STIP1, STMN1, STOM, STON2, STX4, STXBP3, SUB1,
SUMO2, SUMO3, SUPT16H, SUPT5H, SVIL, SYK, SYNCRIP, SYNGAP1, SYNPO, TAF1, TAF15, TAGLN2, TAOK2, TARDBP, TARS1, TBC1D15, TBL2, TCERG1, TCOF1, TCP1, TEX10, TF, TFAM, TFRC, TGM2,
THOC6, THRAP3, TIA1, TIAL1, TJP1, TK1, TKT, TLN1, TMOD3, TMPO, TNPO1, TNPO3, TOGARAM1, TOMM34, TOP1, TOP2A, TOP2B, TP53RK, TPD52L2, TPM1, TPM2, TPM3, TPR, TPRKB, TRAF6,
TRAP1, TRIM24, TRIM28, TRIM29, TRIP12, TTC9C, TTLL12, TUBA1B, TUBA4A, TUBB, TUBB3, TUBB4B, TUBB6, TUFM, TXN, TYMP, U2AF1, U2AF2, UACA, UBAP2L, UBB, UBC, UBD, UBE2L3, UBE2M,
UBE2N, UBE2NL, UBL5, UBR4, UBTF, UCK2, UGDH, UGGT1, UNC45A, UPF1, USP15, USP39, UTP18, UTP3, VAMP8, VAPA, VARS1, VASP, VAV2, VAV3, VCAM1, VCL, VCP, VDAC1, VDAC2,
VIM, VPS26A, VPS28, VPS35, VTA1, WAS, WASF1, WASF2, WASF3, WASL, WDR1, WDR18, WDR36, WDR62, WEE1, XPO1, XPO5, XRCC5, XRCC6, YARS1, YBX1, YBX3, YES1, YTHDF2, YWHAB,
YWHAE, YWHAG, YWHAH, YWHAQ, YWHAZ, ZW10, ZYX
